# sodium ion export across plasma membrane (GO:0036376)

Organism: Rattus norvegicus
Source: miEAA, GO Annotations indirect mature

microRNAs (1):
rno-miR-1-3p
